Phenotype: Decreased mean corpuscular volume
Species: Homo sapiens
Database: Human Phenotype Ontology gene annotations
Description: A reduction from normal of the mean corpuscular volume, or mean cell volume (MCV) of red blood cells (usually defined as an MCV below 80 femtoliters).
Identifier: HP:0025066
Synonyms: Decreased MCV; Microcytosis; Reduced erythrocyte volume
Parent terms: is a Abnormal mean corpuscular volume

Genes with this phenotype in their diseases (14):
- SLC11A2 (solute carrier family 11 member 2): microcytic anemia with liver iron overload (OMIM:206100, 1/1)
- FDXR (ferredoxin reductase): multiple mitochondrial dysfunctions syndrome 9B (OMIM:620887, 1/1)
- TMPRSS6 (transmembrane serine protease 6): IRIDA syndrome (ORPHA:209981, very frequent)
- SLC25A38 (solute carrier family 25 member 38): sideroblastic anemia 2 (OMIM:205950, 11/18)
- LPIN2 (lipin 2): Majeed syndrome (OMIM:609628)
- SLC4A1 (solute carrier family 4 member 1 (Diego blood group)): renal tubular acidosis, distal, 4, with hemolytic anemia (OMIM:611590, occasional)
- COPZ1 (coat protein complex I subunit zeta 1): severe congenital neutropenia 12 (OMIM:621439, 1/1)
- GTF2E2 (general transcription factor IIE subunit 2): trichothiodystrophy 6, nonphotosensitive (OMIM:616943, 2/2)
- GLRX5 (glutaredoxin 5): sideroblastic anemia 3 (OMIM:616860)
- HBB (hemoglobin subunit beta): Beta-thalassemia intermedia (ORPHA:231222, very frequent); Unstable beta globin chain variant disease (ORPHA:231226, frequent); Beta-thalassemia major (ORPHA:231214, very frequent); 2 more
- KLF1 (KLF transcription factor 1): congenital dyserythropoietic anemia type IVb (OMIM:620969, 3/4); (OMIM:613566, 1/1)
- TRNT1 (tRNA nucleotidyl transferase 1): retinitis pigmentosa and erythrocytic microcytosis (OMIM:616959, 3/3)
- SPTB (spectrin beta, erythrocytic): elliptocytosis 3 (OMIM:617948, 1/3)
- STEAP3 (STEAP3 metalloreductase): Severe congenital hypochromic anemia with ringed sideroblasts (ORPHA:300298, frequent); severe congenital hypochromic anemia with ringed sideroblasts (OMIM:615234, 2/3)
